Set: Decreased Myeloid Dendritic Cell Number MP:0008122
Species: Mus musculus
Database: Enrichr library MGI Mammalian Phenotype Level 4 2024
Set type: genes associated with a phenotype
Resource: http://www.informatics.jax.org/

Genes (9):
- Batf3 (basic leucine zipper transcription factor, ATF-like 3)
- Flt3l (FMS-like tyrosine kinase 3 ligand)
- Gpr183 (G protein-coupled receptor 183)
- Il2rg (interleukin 2 receptor, gamma chain)
- Jak3 (Janus kinase 3)
- Nfkb1 (nuclear factor of kappa light polypeptide gene enhancer in B cells 1, p105)
- Nfkb2 (nuclear factor of kappa light polypeptide gene enhancer in B cells 2, p49/p100)
- Sppl2a (signal peptide peptidase like 2A)
- Stk4 (serine/threonine kinase 4)
